Organism: Mus musculus
Source: Alliance of Genome Resources disease annotations
Evidence codes: IEA electronic annotation

Associated genes (1):
- B4galt1 (UDP-Gal:betaGlcNAc beta 1,4- galactosyltransferase, polypeptide 1): implicated via orthology, IEA based on B4GALT1 (Hsa)

Disease: congenital disorder of glycosylation type IId
A congenital disorder of glycosylation type II that has material basis in an autosomal recessive mutation of the B4GALT1 gene on chromosome 9p21.1.
Identifier: DOID:0070256
Synonyms: B4GALT1-CONGENITAL DISORDER OF GLYCOSYLATION; B4GALT1-RELATED CONDITION; CDG2D; CDG IID; CDGIID; congenital disorder of glycosylation type 2D
Parent terms: is a congenital disorder of glycosylation type II; is a autosomal recessive disease
